Organism: Homo sapiens
Source: Gene Ontology annotations
Aspect: biological process
Evidence codes: IDA direct assay

Genes annotated directly (1):
- ALOX15B (arachidonate 15-lipoxygenase type B): involved in, IDA PMID:11956198

GO term: cannabinoid biosynthetic process
The chemical reactions and pathways resulting in the formation of cannabinoid.
Identifier: GO:1901696
Synonyms: cannabinoid anabolism; cannabinoid biosynthesis; cannabinoid formation; cannabinoid synthesis
Parent terms: is a biosynthetic process
